Organism: Homo sapiens
Source: Human Phenotype Ontology gene annotations

Genes with this phenotype in their diseases (2):
- MAFB (MAF bZIP transcription factor B): multicentric carpo-tarsal osteolysis with or without nephropathy (OMIM:166300); Multicentric carpo-tarsal osteolysis with or without nephropathy (ORPHA:2774, very frequent)
- MMP2 (matrix metallopeptidase 2): multicentric osteolysis, nodulosis, and arthropathy (OMIM:259600, 1/1)

Phenotype: Metacarpal osteolysis
Identifier: HP:0001504
Synonyms: Metacarpals osteolysis
Parent terms: is a Abnormal metacarpal morphology; is a Osteolysis involving bones of the upper limbs
